# PMC7772531-mmc1.xlsx-DOWN LGG - UP GBM-Unnamed 2

Organism: Homo sapiens
Source: Enrichr library Rummagene signatures
Set type: gene sets mined from supplementary tables of open-access papers
Resource: https://rummagene.com/

Labelled up (32):
VEGFA, WNT5A, COL6A1, THBS4, LAMA4, HES6, HEY1, COL6A3, FN1, FZD8, ITGA11, PTGS2, HDAC9, ATP6V1B1, ITGA7, HDAC6, ITGA10, STAT2, COL1A2, CREB3L2, COL6A2, THBS3, FOXO1, ATP6V0E2, TCF7,
ITGA2, PDGFRB, COL4A6, WNT7B, ITGA1, EGF, COL1A1

Study: PMC7772531
